Organism: Homo sapiens
Source: Gene Ontology annotations
Aspect: biological process
Evidence codes: IBA biological aspect of ancestor; IDA direct assay; IEA electronic annotation; IMP mutant phenotype; ISS sequence or structural similarity; NAS non-traceable author statement; TAS traceable author statement

Genes annotated directly (37):
- ANP32A (acidic nuclear phosphoprotein 32 family member A): involved in, NAS PMID:16818237
- APEX1 (apurinic/apyrimidinic endodeoxyribonuclease 1): involved in, NAS PMID:16818237; IDA PMID:8932386; IBA
- APEX2 (apurinic/apyrimidinic endodeoxyribonuclease 2): involved in, IBA
- DNA2 (DNA replication helicase/nuclease 2): involved in, IDA PMID:18995831; IMP PMID:37055165
- ERCC6: involved in, IMP PMID:9973627
- HMGA1 (high mobility group AT-hook 1): involved in, IDA PMID:19465398
- HMGA2 (high mobility group AT-hook 2): involved in, IDA PMID:19465398
- HMGB2 (high mobility group box 2): involved in, NAS PMID:16818237
- HUWE1 (HECT, UBA and WWE domain containing E3 ubiquitin protein ligase 1): involved in, IMP PMID:19713937; IBA
- LIG1 (DNA ligase 1): involved in, IDA PMID:19589734
- LIG3 (DNA ligase 3): involved in, IDA (part of double-strand break repair) PMID:19589734; IMP (occurs in mitochondrion) PMID:24674627
- LIG4 (DNA ligase 4): involved in, IDA (part of double-strand break repair) PMID:19589734
- MPG (N-methylpurine DNA glycosylase): involved in, TAS PMID:10854423; IEA; IBA
- MUTYH (mutY DNA glycosylase): involved in, IEA; IBA
- NEIL1 (nei like DNA glycosylase 1): involved in, IDA PMID:17611195; IEA; IBA
- NEIL3 (nei like DNA glycosylase 3): involved in, IDA PMID:23755964; IEA; ISS; IBA
- NME1 (NME/NM23 nucleoside diphosphate kinase 1): involved in, NAS PMID:16818237
- OGG1 (8-oxoguanine DNA glycosylase): involved in, TAS PMID:9190902; IEA
- PNKP (polynucleotide kinase 3'-phosphatase): involved in, IBA
- POLB (DNA polymerase beta): involved in, IDA PMID:16600869; IMP PMID:21362556; TAS; IBA
- POLG (DNA polymerase gamma, catalytic subunit): involved in, IDA PMID:9770471
- POLQ (DNA polymerase theta): involved in, IDA PMID:19188258
- PRMT6 (protein arginine methyltransferase 6): involved in, TAS PMID:16600869
- RPA1 (replication protein A1): involved in, IDA PMID:9765279
- RPA2 (replication protein A2): involved in, IDA PMID:9765279
- RPA3 (replication protein A3): involved in, IDA PMID:9765279; IBA
- RPS3 (ribosomal protein S3): involved in, IDA (has input OGG1) PMID:15518571
- SET (SET nuclear proto-oncogene): involved in, NAS PMID:16818237
- SMUG1 (single-strand-selective monofunctional uracil-DNA glycosylase 1): involved in, IDA PMID:12161446; IEA; IBA
- TDG (thymine DNA glycosylase): involved in, IDA PMID:21862836; IDA PMID:22327402; IDA PMID:22573813; TAS PMID:9489705; 1 more
- TREX1: involved in, NAS PMID:16818237
- UNG (uracil DNA glycosylase): involved in, IDA PMID:12161446; IEA
- USP47 (ubiquitin specific peptidase 47): involved in, IMP PMID:21362556
- WRN (WRN RecQ like helicase): involved in, IDA PMID:17611195
- XPA: involved in, IBA
- XRCC1: involved in, IDA PMID:19589734; IDA PMID:34102106; IDA PMID:34811483; IEA; 1 more
- XRCC4: involved in, IDA PMID:19589734

Genes annotated directly: involved in, IEA (5):
SIRT6, FEN1, HMGB1, NTHL1, NEIL2

Complexes and other annotated entities (1):
- SET complex: involved in, NAS PMID:16818237

Further genes annotated to more specific terms (7):
- ADPRS (ADP-ribosylserine hydrolase)
- ERCC5
- MBD4 (methyl-CpG binding domain 4, DNA glycosylase)
- PARG (poly(ADP-ribose) glycohydrolase)
- POLD1 (DNA polymerase delta 1, catalytic subunit)
- POLE (DNA polymerase epsilon, catalytic subunit)
- POLL (DNA polymerase lambda)

GO term: base-excision repair
In base excision repair, an altered base is removed by a DNA glycosylase enzyme, followed by excision of the resulting sugar phosphate. The small gap left in the DNA helix is filled in by the sequential action of DNA polymerase and DNA ligase.
Identifier: GO:0006284
Synonyms: BER
Parent terms: is a DNA repair
Child terms with annotated genes: base-excision repair, AP site formation (12); base-excision repair, gap-filling (13); telomere maintenance via base-excision repair (1)
